Organism: Rattus norvegicus
Source: MSigDB C2, Enrichment Map gene sets
Note: members projected from human orthologs

Genes (15):
Agrp, Aph1b, Cask, Cttn, Egfr, Fyn, Mc4r, Ncan, Ncstn, Pomc, Psen1, Psenen, Ptn, Sdc3, Src

Pathway: PID_SYNDECAN_3_PATHWAY
